# PMC3102668-pone.0019774.s021.xls-LR3 Vs LR2-down Regulation-Pig Gene Symbol

Organism: Homo sapiens
Source: Enrichr library Rummagene signatures
Set type: gene sets mined from supplementary tables of open-access papers
Resource: https://rummagene.com/

Labelled down (25):
NUDT2 RPS20 RPSA PCCB COX7C NME2P1 TGFB3 ATIC PSMB7 HSP90AB3P EIF4E2 LDHB YWHAZ HSP90AB1 RPSA2 FABP3 NME1-NME2 HSP90B2P PRDX6 CTSB NME2 AKR1B1 H2AZ1 HSP90B1 ATP5F1A

Study: PMC3102668
